Disease: focal segmental glomerulosclerosis 5
Species: Mus musculus
Database: Alliance of Genome Resources disease annotations
Description: A focal segmental glomerulosclerosis that has material basis in an autosomal dominant mutation of the INF2 gene on chromosome 14q32.33.
Identifier: DOID:0111130
Synonyms: FSGS5
Parent terms: is a autosomal dominant disease; is a focal segmental glomerulosclerosis
Evidence codes: IEA electronic annotation

Associated genes (1):
- Inf2 (inverted formin, FH2 and WH2 domain containing): implicated via orthology, IEA based on INF2 (Hsa)
